PMC7700615 F2
Homo sapiens, Enrichr library PFOCR Pathways 2023

Study: PMC7700615
Set type: genes read from a pathway figure of a published paper
Resource: https://pfocr.wikipathways.org/

Genes (10):
SMAD2 SMURF1 SMAD7 TF DAB2 SMURF2 SMAD3 SMAD4 TRF SRC
